# Hyperlipoproteinemia type 2

Organism: Homo sapiens
Source: Enrichr library Rare Diseases GeneRIF Gene Lists
Set type: genes associated with a disease
Resource: https://www.ncbi.nlm.nih.gov/gene/about-generif

Genes (114):
ABCA1, ABCB1, ABCG5, ABCG8, ACE, ADD1, ADIPOQ, ADRA1A, ADRB1, ADRB2, ADRB3, AGT, AGTR1, ALOX5AP, ANGPTL3, ANXA5, APOA1, APOA2, APOA4, APOA5, APOB, APOC2, APOC3, APOE, APOL1,
APTX, BMP4, CAPG, CAV3, CCL5, CD93, CDKN2A, CDKN2B, CETP, CFH, CHI3L1, CHIT1, COQ10A, CRABP2, CRP, CXCL3, CXCL8, CYP11B2, CYP7A1, DNM2, EPHX2, ESR1, F2, F7, FABP2,
FGB, FURIN, GNB3, GPIHBP1, HCHOLA4, HNRNPUL1, ICOS, IL10, IL1A, IL4R, IL6, ITGB3, KLF14, LCAT, LDLR, LDLRAP1, LIPA, LIPC, LPA, LPL, LRP1, MIR200C, MIR33A, MIR33B, MMP9,
MPO, MTHFR, MTTP, MYLIP, NOS3, NPC1L1, NPPA, NR3C1, OLR1, OR13G1, PCSK5, PCSK9, PLA2G7, PON1, PON2, POR, PPARA, PPP1R17, RARRES2, RBP4, SCAP, SCARB1, SCNN1A, SELE, SERPINE1,
SKIC3, SLCO1B1, SORL1, SORT1, SREBF1, SREBF2, STAP1, THRA, TIMP1, TLR4, TNF, TNNT1, TRIB1, TXN
